thigh
Homo sapiens, Harmonizome dataset GeneRIF Biological Term Annotations

1: The proximal segment of the vertebrate hind limb extending from the hip to the knee and supported by a single large bone. 2: The segment of the leg immediately distal to the thigh in a bird or in a quadruped in which the true thigh is obscured. (BRENDA Tissue and Enzyme Source Ontology, BTO_0001376)

Set type: biological term
Association: gene-biological term associations from literature-supported statements describing functions of genes
Measurement: association by literature curation

Genes (8):
ITGB3, SLC16A2, DIO2, ACTN3, UCP1, MSTN, MET, ITGA2B
